# WAY-332043

Organism: Homo sapiens
Source: Probes & Drugs

Targets (5):
- HSD17B10 (hydroxysteroid 17-beta dehydrogenase 10): biochemical pActivity 5.2
- ALOX15 (arachidonate 15-lipoxygenase): biochemical pActivity 5.2
- MAPT (microtubule associated protein tau): biochemical pActivity 4.5
- ALDH1A1 (aldehyde dehydrogenase 1 family member A1): biochemical pActivity 4.55
- TGR: biochemical pActivity 4.2
